# very-low-density lipoprotein particle

Organism: Xenopus tropicalis
Source: Gene Ontology annotations
Aspect: cellular component
Evidence codes: IBA biological aspect of ancestor; IEA electronic annotation

A triglyceride-rich lipoprotein particle that is typically composed of APOB100, APOE and APOCs and has a density of about 1.006 g/ml and a diameter of between 20-80 nm. It is found in blood and transports endogenous products (newly synthesized cholesterol and triglycerides) from the liver.

Genes annotated directly (1):
- apoc2 (apolipoprotein C-II): part of, IEA

Genes annotated directly: part of, IBA (6):
apoa1 apoa4 apoa5 apob apoe apom

Identifier: GO:0034361
Synonyms: very-low-density lipoprotein complex; VLDL complex; VLDL particle
Parent terms: is a triglyceride-rich plasma lipoprotein particle
